1-phosphatidylinositol-5-kinase activity
Dictyostelium discoideum, Gene Ontology annotations

Catalysis of the reaction: a 1-phosphatidyl-1D-myo-inositol + ATP = a 1-phosphatidyl-1D-myo-inositol 5-phosphate + ADP + H+.

Identifier: GO:0052810
Synonyms: 1-phosphatidylinositol 5-kinase activity
Parent terms: is a phosphatidylinositol kinase activity
Aspect: molecular function
Evidence codes: IEA electronic annotation; ISS sequence or structural similarity

Genes annotated directly (1):
- pip5k3 (1-phosphatidylinositol-3-phosphate 5-kinase): enables, ISS; IEA
